cytosolic small ribosomal subunit
Escherichia coli K-12, Gene Ontology annotations

The small subunit of a ribosome located in the cytosol.

Identifier: GO:0022627
Parent terms: is a small ribosomal subunit; part of cytosolic ribosome
Aspect: cellular component
Evidence codes: IBA biological aspect of ancestor; IDA direct assay; IPI physical interaction

Genes annotated directly (22):
- rpsP (30S ribosomal subunit protein S16): part of, IDA PMID:4587209; IPI PMID:4897206; IDA PMID:4942549
- rpsI (30S ribosomal subunit protein S9): part of, IPI PMID:4897206; IDA PMID:4942549; IBA
- rpsT (30S ribosomal subunit protein S20): part of, IDA PMID:3297162; IDA PMID:4587209; IPI PMID:4897206; IDA PMID:4942549
- rpsA (30S ribosomal subunit protein S1): part of, IDA PMID:3297162; IDA PMID:342903; IPI PMID:4897206; IDA PMID:4942549; 1 more
- rpsE (30S ribosomal subunit protein S5): part of, IDA PMID:3297162; IPI PMID:4897206; IDA PMID:4942549; IBA
- rpsF (30S ribosomal subunit protein S6): part of, IDA PMID:4587209; IPI PMID:4897206; IDA PMID:4942549; IBA
- rpsM (30S ribosomal subunit protein S13): part of, IDA PMID:4587209; IPI PMID:4897206; IDA PMID:4942549
- rpsQ (30S ribosomal subunit protein S17): part of, IDA PMID:3297162; IDA PMID:4587209; IPI PMID:4897206; IDA PMID:4942549; 1 more
- rpsU (30S ribosomal subunit protein S21): part of, IDA PMID:3297162; IDA PMID:4587209; IPI PMID:4897206; IDA PMID:4942549
- rpsC (30S ribosomal subunit protein S3): part of, IDA PMID:3297162; IDA PMID:4587209; IPI PMID:4897206; IDA PMID:4942549; 1 more
- rpsD (30S ribosomal subunit protein S4): part of, IDA PMID:3297162; IPI PMID:4897206; IDA PMID:4942549
- rpsR (30S ribosomal subunit protein S18): part of, IPI PMID:4897206; IDA PMID:4942549; IBA
- rpsB (30S ribosomal subunit protein S2): part of, IDA PMID:3297162; IDA PMID:4587209; IPI PMID:4897206; IDA PMID:4942549; 1 more
- rpsN (30S ribosomal subunit protein S14): part of, IDA PMID:3297162; IDA PMID:4587209; IPI PMID:4897206; IDA PMID:4942549; 1 more
- rpsJ (30S ribosomal subunit protein S10): part of, IDA PMID:4897206; IPI PMID:4897206; IDA PMID:4942549
- raiA (ribosome-associated inhibitor A): part of, IDA PMID:10535924; IDA PMID:15502846
- rpsL (30S ribosomal subunit protein S12): part of, IDA PMID:4587209; IPI PMID:4897206; IDA PMID:4922286; IDA PMID:4942549
- rpsH (30S ribosomal subunit protein S8): part of, IDA PMID:3297162; IDA PMID:4587209; IPI PMID:4897206; IDA PMID:4942549; 1 more
- rpsK (30S ribosomal subunit protein S11): part of, IDA PMID:4897206; IPI PMID:4897206; IDA PMID:4942549; IBA
- rpsG (30S ribosomal subunit protein S7): part of, IDA PMID:16858726; IDA PMID:3297162; IPI PMID:4897206; IDA PMID:4942549; 1 more
- rpsS (30S ribosomal subunit protein S19): part of, IDA PMID:4587209; IPI PMID:4897206; IDA PMID:4942549; IBA
- rpsO (30S ribosomal subunit protein S15): part of, IDA PMID:3297162; IDA PMID:4587209; IPI PMID:4897206; IDA PMID:4942549; 1 more
